M15.16 Antigen presentation
Homo sapiens, BloodGen3 blood transcription modules

Module aggregate: A3
Method: co-expression across 16 blood transcriptome conditions

Genes (45):
CACNA1I BCKDHB TUBGCP5 RETREG1 DUS1L PPP1R13B AMER1 ARHGEF19 ZNF232 HIP1R MEN1 CD83 ZFP82 CYCS LOC116236 IL23A ZNF30 PIGP HS.446266 HS.513971 HS.556255 HS.567469 HS.567472 IFT57 PUS1 FCRL3 ZMYM3 EPHA1 CLYBL
FAN1 UTP25 EPHA4 TRAF5 CCDC120 PDE9A POLR1E EIF2AK3 BCL9L ARMCX2 ZNF823 ALKBH2 FBLN5 CNTNAP2 LYRM4 TMEM18
